negative regulation of receptor signaling pathway via STAT
Bos taurus, Gene Ontology annotations

Any process that stops, prevents or reduces the frequency, rate or extent of receptor signaling via STAT.

Identifier: GO:1904893
Synonyms: down regulation of kinase activated-STAT cascade; down regulation of kinase-STAT cascade; down regulation of STAT cascade; down regulation of STAT signalling pathway; down-regulation of kinase activated-STAT cascade; down-regulation of kinase-STAT cascade
Parent terms: is a negative regulation of signal transduction; is a regulation of receptor signaling pathway via STAT
Regulates: negatively regulates cell surface receptor signaling pathway via STAT
Child terms with annotated genes: negative regulation of receptor signaling pathway via JAK-STAT (9)
Aspect: biological process
Evidence codes: IEA electronic annotation; ISS sequence or structural similarity

Genes annotated directly (3):
- CLEC12B (C-type lectin domain family 12 member B): involved in, ISS
- PTPRT (protein tyrosine phosphatase receptor type T): involved in, IEA
- SH2B3 (SH2B adaptor protein 3): involved in, IEA

Further genes annotated to more specific terms (8):
- PIAS1 (protein inhibitor of activated STAT 1)
- PTPRC (protein tyrosine phosphatase receptor type C)
- CISH (cytokine inducible SH2 containing protein)
- SOCS3 (suppressor of cytokine signaling 3)
- BCL3 (BCL3 transcription coactivator)
- SOCS2 (suppressor of cytokine signaling 2)
- SOCS1 (suppressor of cytokine signaling 1)
- NF2 (NF2, moesin-ezrin-radixin like (MERLIN) tumor suppressor)
